# potassium channel activator activity

Organism: Homo sapiens
Source: Harmonizome dataset GO Molecular Function Annotations 2025
Set type: molecular function
Association: gene-molecular function associations from curated gene annotations
Measurement: association by literature curation

Genes (7):
ABCC9, AKAP9, AKT1, LRRC26, LRRC38, LRRC52, LRRC55

Link: http://amigo.geneontology.org/amigo/term/GO:0099104
